Relations of Homo sapiens MT1X in curated interaction databases, through Pathway Commons

MT1X interacts with ADH5 (BioGRID) [PMID 35831314]; C14orf39 (IntAct/BioGRID) [PMID 32296183]; CRYZ (BioGRID) [PMID 35831314]; CSNK1A1 (BioGRID) [PMID 27684187]; CTSS (BioGRID) [PMID 35831314]; DCTD (BioGRID) [PMID 35831314]; ELAVL1 (BioGRID) [PMID 19322201]; FOLR1 (BioGRID) [PMID 34185411]; GPI (BioGRID) [PMID 35831314]; HNF1A (BIND) [PMID 14988562]; HNF4A (BIND) [PMID 14988562]; MSX2 (BioGRID) [PMID 35356984]; MYO10 (BioGRID) [PMID 36861887]; PIR (BioGRID) [PMID 35831314]; POT1 (IntAct/BioGRID) [PMID 21044950]; SELENBP1 (BioGRID) [PMID 35831314]; SOD2 (BioGRID) [PMID 35831314]; TERF1 (IntAct/BioGRID) [PMID 21044950]; TERF2IP (IntAct/BioGRID) [PMID 21044950]; TPI1 (BioGRID) [PMID 35831314]; TST (BioGRID) [PMID 35831314]; VKORC1 (BioGRID) [PMID 21103663].